# sterol 3-beta-glucosyltransferase activity

Organism: Candida tropicalis MYA-3404
Source: Gene Ontology annotations
Aspect: molecular function
Evidence codes: IEA electronic annotation

Catalysis of the reaction: UDP-glucose + a sterol = UDP + an O-glucosylsterol.

Genes annotated directly (1):
- UGT51C1 (Ugt51c1p): enables, IEA

Identifier: GO:0016906
Synonyms: sterol glucosyltransferase activity; sterol:UDPG glucosyltransferase activity; UDP-glucose:sterol glucosyltransferase activity; UDPG:sterol glucosyltransferase activity
Parent terms: is a UDP-glucosyltransferase activity
